H3ac_myocyte_mm9_1 (part 1 of 3)
Mus musculus (genes given as human orthologs), Harmonizome dataset ENCODE Histone Modification Site Profiles

Set type: histone modification site profile
Association: gene-histone modification site profile associations by modification of histone near gene in cell line
Measurement: histone DNA-binding by ChIP-seq

Genes (7617):
AAAS, AACS, AAGAB, AAMDC, AARS2, AARSD1, AASDH, AASDHPPT, AATF, ABCA2, ABCB10, ABCB6, ABCB7, ABCC1, ABCC10, ABCC4, ABCD3, ABCD4, ABCE1, ABCF1, ABCF2, ABCF3, ABHD10, ABHD12, ABHD13,
ABHD14A, ABHD14B, ABHD16A, ABHD17A, ABHD17B, ABHD17C, ABHD18, ABHD2, ABHD4, ABHD5, ABHD6, ABHD8, ABI1, ABI2, ABL2, ABRACL, ABRAXAS1, ABRAXAS2, ABT1, ABTB1, ABTB2, ABTB3, ACAA1, ACAA2, ACAD10,
ACAD11, ACAD8, ACAD9, ACADL, ACADM, ACADS, ACADSB, ACAP2, ACAP3, ACAT1, ACAT2, ACBD3, ACBD4, ACBD5, ACBD6, ACER2, ACER3, ACIN1, ACLY, ACO1, ACO2, ACOT12, ACOT2, ACOT7, ACOT8,
ACOT9, ACOX1, ACP2, ACP6, ACSL3, ACSL4, ACSL5, ACTB, ACTG1, ACTL6A, ACTMAP, ACTN1, ACTN3, ACTN4, ACTR10, ACTR1A, ACTR1B, ACTR2, ACTR3, ACTR5, ACTR6, ACTR8, ACVR1, ACVR1B, ACVR2A,
ACYP1, ACYP2, ADAM10, ADAM12, ADAM17, ADAM19, ADAM9, ADAMTS1, ADAMTS14, ADAMTS5, ADAMTS7, ADAMTSL3, ADAR, ADAT1, ADAT2, ADAT3, ADCK1, ADCK2, ADCY7, ADCY9, ADD1, ADGRA2, ADGRA3, ADGRE5, ADGRG6,
ADGRL1, ADGRL3, ADH5, ADI1, ADIPOR1, ADK, ADNP, ADNP2, ADO, ADORA2B, ADPGK, ADPRH, ADPRM, ADPRS, ADRB2, ADRM1, ADSS2, AEBP1, AEBP2, AEN, AFAP1, AFAP1L2, AFDN, AFF1, AFF4,
AFG1L, AFG2A, AFG2B, AFG3L1P, AFG3L2, AFTPH, AGAP1, AGAP3, AGBL3, AGBL5, AGFG1, AGFG2, AGGF1, AGK, AGL, AGO1, AGO2, AGO3, AGPAT1, AGPAT3, AGPAT5, AGPS, AGRN, AGTPBP1, AGTRAP,
AHCTF1, AHCY, AHCYL1, AHCYL2, AHDC1, AHI1, AHNAK, AHR, AHSA1, AHSA2P, AIMP1, AIMP2, AIRIM, AJUBA, AK3, AKAP1, AKAP10, AKAP11, AKAP13, AKAP8, AKAP8L, AKAP9, AKIRIN1, AKIRIN2, AKR1A1,
AKR7A2, AKT1, AKT1S1, AKT2, AKTIP, ALAS1, ALDH16A1, ALDH18A1, ALDH1L2, ALDH2, ALDH3A2, ALDH4A1, ALDH5A1, ALDH6A1, ALDH7A1, ALDOA, ALG1, ALG10B, ALG11, ALG12, ALG14, ALG2, ALG3, ALG5, ALG9,
ALKBH1, ALKBH3, ALKBH5, ALKBH8, ALMS1, ALOX5, ALS2, ALYREF, AMACR, AMD1, AMD1P2, AMDHD2, AMER1, AMFR, AMIGO1, AMIGO2, AMMECR1, AMMECR1L, AMN1, AMOTL1, AMOTL2, AMZ2, ANAPC1, ANAPC10, ANAPC11,
ANAPC13, ANAPC16, ANAPC2, ANAPC5, ANAPC7, ANG, ANGEL1, ANKFY1, ANKH, ANKHD1, ANKIB1, ANKLE2, ANKMY2, ANKRA2, ANKRD10, ANKRD11, ANKRD12, ANKRD13A, ANKRD13B, ANKRD13C, ANKRD16, ANKRD17, ANKRD26, ANKRD27, ANKRD28,
ANKRD39, ANKRD40, ANKRD42, ANKRD44, ANKRD46, ANKRD49, ANKRD50, ANKRD52, ANKRD54, ANKRD9, ANKS1A, ANKS3, ANKZF1, ANLN, ANO10, ANO6, ANP32A, ANP32B, ANP32E, ANTXR2, ANXA11, ANXA2, ANXA4, ANXA5, ANXA6,
ANXA7, AP1AR, AP1G1, AP1M1, AP1S1, AP1S2, AP2A1, AP2A2, AP2B1, AP2M1, AP2S1, AP3B1, AP3D1, AP3M1, AP3S1, AP3S2, AP4B1, AP4E1, AP4M1, AP4S1, AP5B1, AP5M1, AP5Z1, APAF1, APBA1,
APBB1, APBB2, APBB3, APC, APEH, APEX1, APH1B, API5, APIP, APLP2, APMAP, APP, APPBP2, APPL1, APPL2, AQR, ARAF, ARCN1, AREL1, ARF1, ARF3, ARF4, ARF5, ARF6, ARFGAP1,
ARFGAP2, ARFGEF1, ARFGEF2, ARFIP2, ARFRP1, ARGLU1, ARHGAP1, ARHGAP10, ARHGAP11A, ARHGAP12, ARHGAP19, ARHGAP21, ARHGAP24, ARHGAP31, ARHGAP35, ARHGAP39, ARHGAP42, ARHGAP44, ARHGEF1, ARHGEF11, ARHGEF12, ARHGEF26, ARHGEF40, ARID1A, ARID1B,
ARID2, ARID4A, ARID4B, ARID5A, ARID5B, ARIH1, ARIH2, ARK2N, ARL1, ARL10, ARL13B, ARL14EP, ARL15, ARL16, ARL2, ARL2BP, ARL4A, ARL4C, ARL4D, ARL5A, ARL5B, ARL6, ARL6IP1, ARL6IP4, ARL6IP5,
ARL6IP6, ARL8A, ARL8B, ARMC1, ARMC10, ARMC5, ARMC6, ARMC7, ARMC8, ARMH3, ARPC1A, ARPC1B, ARPC2, ARPC3, ARPC4, ARPC5, ARPC5L, ARPP19, ARRB1, ARRB2, ARRDC2, ARRDC3, ARSB, ARSG, ARSJ,
ARSK, ARV1, ASAH1, ASAP1, ASAP2, ASB1, ASB15, ASB3, ASB7, ASCC1, ASCC2, ASCC3, ASF1A, ASNS, ASNSD1, ASPH, ASPSCR1, ASTE1, ASXL1, ASXL2, ATAD2, ATAD2B, ATAD3A, ATAD5, ATE1,
ATF1, ATF2, ATF3, ATF4, ATF5, ATF6, ATF6B, ATF7, ATF7IP, ATG10, ATG101, ATG12, ATG13, ATG14, ATG16L1, ATG16L2, ATG2A, ATG2B, ATG3, ATG4B, ATG4C, ATG4D, ATG5, ATG7, ATG9A,
ATIC, ATL1, ATL2, ATL3, ATM, ATMIN, ATN1, ATOSA, ATP10A, ATP11A, ATP11B, ATP11C, ATP13A1, ATP13A2, ATP13A3, ATP1A1, ATP1B1, ATP1B3, ATP2A2, ATP2B1, ATP5F1A, ATP5F1B, ATP5F1C, ATP5F1D, ATP5F1E,
ATP5MC1, ATP5MC2, ATP5MC3, ATP5ME, ATP5MF, ATP5MG, ATP5MJ, ATP5MK, ATP5PB, ATP5PD, ATP5PF, ATP5PO, ATP6AP1, ATP6V0A2, ATP6V0B, ATP6V0C, ATP6V0E1, ATP6V1A, ATP6V1B2, ATP6V1C1, ATP6V1D, ATP6V1E1, ATP6V1G1, ATP6V1G2, ATP6V1H,
ATP7B, ATP9B, ATPAF1, ATPAF2, ATPSCKMT, ATR, ATRAID, ATRIP, ATRN, ATRNL1, ATRX, ATXN1, ATXN10, ATXN1L, ATXN2, ATXN2L, ATXN3, ATXN7, ATXN7L1, ATXN7L2, ATXN7L3, ATXN7L3B, AUH, AUP1, AURKA,
AURKAIP1, AURKB, AVEN, AVL9, AVPI1, AXIN1, AZI2, AZIN1, B2M, B3GALNT2, B3GALT6, B3GAT3, B3GLCT, B3GNT1, B3GNT2, B4GALNT1, B4GALT1, B4GALT2, B4GALT3, B4GALT4, B4GALT5, B4GALT6, BABAM1, BABAM2, BACC1,
BACE1, BACH1, BAG1, BAG2, BAG3, BAG4, BAG5, BAG6, BAHCC1, BAHD1, BAIAP2, BANF1, BANP, BAP1, BARD1, BASP1, BAX, BAZ1A, BAZ1B, BAZ2A, BAZ2B, BBIP1, BBOF1, BBS10, BBS2,
BBS5, BBX, BCAP29, BCAR3, BCAS2, BCAT1, BCAT2, BCCIP, BCL10, BCL2, BCL2L1, BCL2L11, BCL2L12, BCL2L13, BCL3, BCL6, BCL7A, BCL7B, BCL7C, BCLAF1, BCLAF3, BCS1L, BDP1, BECN1, BEND3,
BEND6, BET1, BET1L, BFAR, BHLHE40, BHLHE41, BICC1, BICD2, BIN1, BIN3, BIRC2, BIRC5, BIRC6, BIVM, BKGD, BLCAP, BLMH, BLOC1S1, BLOC1S3, BLOC1S4, BLOC1S5, BLOC1S6, BLTP1, BLTP2, BLTP3A,
BLTP3B, BLZF1, BMAL1, BMI1, BMP2K, BMPER, BMPR1A, BMPR2, BMS1, BNC2, BNIP1, BNIP2, BNIP3, BNIP3L, BOC, BOD1, BOD1L1, BOK, BOLA1, BOLA2, BOP1, BORA, BORCS5, BORCS6, BORCS7,
BPHL, BPNT1, BPNT2, BPTF, BRAF, BRAP, BRAT1, BRCA1, BRCA2, BRD1, BRD10, BRD2, BRD3, BRD4, BRD7, BRD8, BRF1, BRF2, BRI3BP, BRIP1, BRIX1, BRK1, BRMS1, BRMS1L, BRPF1,
BRPF3, BRWD1, BSDC1, BSG, BTAF1, BTBD1, BTBD10, BTBD2, BTBD3, BTBD6, BTBD7, BTBD8, BTBD9, BTF3, BTF3L4, BTG1, BTG3, BTRC, BUB1, BUB1B, BUB3, BUD13, BUD23, BUD31, BZW1,
BZW2, C10orf88, C11orf24, C11orf58, C11orf68, C11orf71, C12orf43, C12orf57, C12orf60, C14orf119, C15orf40, C15orf61, C17orf100, C17orf58, C17orf75, C18orf32, C18orf54, C19orf25, C19orf53, C1D, C1GALT1, C1orf159, C1orf174, C1orf198, C1orf21,
C1orf35, C1orf50, C1orf52, C1orf74, C1QBP, C21orf91, C22orf23, C2CD2, C2CD2L, C2CD3, C2CD5, C2orf42, C2orf68, C2orf69, C2orf76, C3orf38, C3orf70, C4orf33, C4orf46, C5orf15, C5orf22, C5orf24, C6orf120, C6orf136, C6orf62,
C6orf89, C7orf25, C8orf33, C8orf76, C9orf43, C9orf85, CA13, CA2, CAAP1, CAB39, CAB39L, CABIN1, CABLES1, CACFD1, CACHD1, CACNA2D1, CACNB1, CACUL1, CACYBP, CAD, CADM1, CADM4, CAGE1, CALM1, CALM2,
CALM3, CALR, CALU, CAMK1, CAMK2D, CAMK2N2, CAMKK2, CAMKMT, CAMLG, CAMSAP1, CAMSAP2, CAMTA1, CAMTA2, CAND1, CANT1, CANX, CAPN10, CAPN2, CAPN5, CAPN7, CAPRIN1, CAPZA1, CAPZA2, CAPZB, CARD19,
CARF, CARHSP1, CARM1, CARMIL1, CARMIL3, CARNMT1, CARS1, CARS2, CASC3, CASD1, CASK, CASKIN2, CASP2, CASP8, CASP8AP2, CASP9, CAST, CASZ1, CATSPER2, CATSPERD, CAVIN1, CAVIN3, CAVIN4, CBARP, CBFA2T2,
CBFB, CBL, CBLB, CBLL1, CBR3, CBR4, CBX1, CBX2, CBX3, CBX4, CBX5, CBX8, CC2D1B, CCAR1, CCAR2, CCDC107, CCDC117, CCDC12, CCDC122, CCDC124, CCDC127, CCDC134, CCDC137, CCDC138, CCDC141,
CCDC142, CCDC146, CCDC148, CCDC157, CCDC171, CCDC174, CCDC18, CCDC191, CCDC25, CCDC34, CCDC43, CCDC47, CCDC50, CCDC51, CCDC59, CCDC6, CCDC62, CCDC71, CCDC71L, CCDC77, CCDC85B, CCDC86, CCDC88A, CCDC88C, CCDC90B,
CCDC91, CCDC92, CCDC93, CCL25, CCM2, CCN1, CCN4, CCNB2, CCNC, CCNE1, CCNE2, CCNF, CCNG1, CCNG2, CCNH, CCNI, CCNJ, CCNK, CCNL1, CCNL2, CCNT1, CCNT2, CCNY, CCNYL1, CCP110,
CCPG1, CCSER1, CCSER2, CCT2, CCT3, CCT4, CCT5, CCT6A, CCT6B, CCT7, CCT8, CCZ1, CD164, CD200, CD2AP, CD44, CD47, CD63, CD9, CDADC1, CDAN1, CDC123, CDC14A, CDC14B, CDC16,
CDC20, CDC23, CDC25A, CDC26, CDC27, CDC37, CDC37L1, CDC40, CDC42, CDC42BPA, CDC42BPB, CDC42EP1, CDC42EP3, CDC42EP4, CDC42SE1, CDC42SE2, CDC45, CDC50A, CDC5L, CDC7, CDC73, CDCA2, CDCA3, CDCA4, CDCA7L,
CDCA8, CDH13, CDH2, CDH24, CDIP1, CDIPT, CDK1, CDK11B, CDK12, CDK13, CDK14, CDK17, CDK18, CDK19, CDK20, CDK4, CDK5, CDK5R1, CDK5RAP1, CDK5RAP2, CDK5RAP3, CDK6, CDK7, CDK8, CDK9,
CDKAL1, CDKL3, CDKN1B, CDKN2AIP, CDKN2C, CDKN3, CDNF, CDPF1, CDR2, CDR2L, CDS2, CDT1, CDV3, CEBPA, CEBPB, CEBPD, CEBPG, CELF1, CEMIP2, CENATAC, CENPA, CENPB, CENPC, CENPH, CENPK,
CENPN, CENPO, CENPP, CENPT, CENPV, CEP104, CEP120, CEP126, CEP15, CEP152, CEP162, CEP164, CEP170B, CEP19, CEP192, CEP20, CEP290, CEP295, CEP350, CEP41, CEP43, CEP44, CEP57, CEP57L1, CEP63,
CEP68, CEP72, CEP76, CEP78, CEP83, CEP85, CEP85L, CEP95, CEPT1, CERS2, CERS5, CERS6, CERT1, CETN3, CFAP119, CFAP184, CFAP20, CFAP210, CFAP298, CFAP300, CFAP410, CFAP418, CFAP52, CFAP68, CFAP69,
CFDP1, CFL1, CFL2, CFLAR, CGAS, CGGBP1, CGNL1, CGRRF1, CHAC1, CHAC2, CHAMP1, CHCHD1, CHCHD2, CHCHD3, CHCHD4, CHCHD5, CHCHD7, CHD1, CHD1L, CHD3, CHD4, CHD6, CHD7, CHEK1, CHEK2,
CHERP, CHIC2, CHID1, CHKA, CHKB, CHMP1A, CHMP1B, CHMP2A, CHMP2B, CHMP3, CHMP4B, CHMP5, CHMP7, CHN1, CHN2, CHORDC1, CHPF2, CHPT1, CHRAC1, CHRNA1, CHRND, CHST15, CHST2, CHST3, CHSY1,
CHSY3, CHTF8, CHTOP, CHUK, CHURC1, CIAO1, CIAO2A, CIAO2B, CIAPIN1, CIART, CIBAR1, CIC, CILK1, CINP, CIP2A, CIPC, CIRBP, CIRSR, CISD1, CISD2, CITED2, CIZ1, CKAP2, CKAP2L, CKS1B,
CKS2, CLASP1, CLASP2, CLASRP, CLCC1, CLCF1, CLCN3, CLCN4, CLCN5, CLCN6, CLCN7, CLDN12, CLDN25, CLEC11A, CLEC16A, CLHC1, CLIC4, CLINT1, CLIP1, CLIP2, CLK1, CLK2, CLK3, CLK4, CLN5,
CLN6, CLN8, CLNS1A, CLOCK, CLPP, CLPTM1, CLPTM1L, CLPX, CLSTN1, CLTA, CLTC, CLUH, CLYBL, CMAS, CMC1, CMC2, CMIP, CMPK1, CMSS1, CMTM3, CMTM6, CMTM7, CMTR1, CNBD2, CNBP,
CNDP2, CNEP1R1, CNIH1, CNIH4, CNKSR3, CNN3, CNNM3, CNNM4, CNOT1, CNOT10, CNOT11, CNOT12, CNOT2, CNOT3, CNOT4, CNOT6, CNOT6L, CNOT8, CNOT9, CNPPD1, CNPY2, CNPY3, CNPY4, CNR1, CNST,
CNTLN, COA4, COA5, COA6, COA7, COA8, COASY, COBL, COBLL1, COG1, COG2, COG3, COG4, COG5, COG7, COG8, COIL, COL18A1, COL4A1, COL4A2, COL5A1, COLGALT1, COMMD1, COMMD10, COMMD2,
COMMD3, COMMD5, COMMD6, COMMD7, COMMD8, COMT, COP1, COPA, COPB1, COPB2, COPE, COPRS, COPS2, COPS3, COPS5, COPS6, COPS7A, COPS7B, COPS8, COPS9, COPZ1, COQ10A, COQ10B, COQ2, COQ3,
COQ5, COQ6, COQ7, COQ9, CORO1C, CORO6, CORO7, COX10, COX11, COX14, COX15, COX16, COX17, COX18, COX19, COX20, COX4I1, COX5A, COX5B, COX6A1, COX6A2, COX6B1, COX6C, COX7A2, COX7A2L,
COX7C, COX8A, COXFA4, CPD, CPE, CPEB2, CPEB3, CPEB4, CPLANE1, CPNE1, CPNE2, CPNE3, CPOX, CPPED1, CPSF1, CPSF2, CPSF3, CPSF4, CPSF6, CPSF7, CPT2, CPTP, CR1L, CRADD, CRAMP1,
CRAT, CRBN, CRCP, CREB1, CREB3, CREB3L1, CREB3L2, CREBBP, CREBZF, CRELD2, CRIM1, CRIP2, CRIPT, CRK, CRKL, CRLF2, CRLF3, CRLS1, CRNKL1, CROCC, CROT, CRPPA, CRTAP, CRTC2, CRTC3,
CRY1, CRY2, CRYAB, CRYBG1, CRYL1, CRYZ, CRYZL1, CS, CSDE1, CSE1L, CSF1, CSGALNACT1, CSGALNACT2, CSK, CSNK1A1, CSNK1D, CSNK1G1, CSNK1G3, CSNK2A1, CSNK2A2, CSNK2B, CSPP1, CSRNP1, CSRNP2, CSRP2,
CST3, CSTB, CSTF1, CSTF2, CSTF3, CTBP1, CTBP2, CTCF, CTDNEP1, CTDP1, CTDSP1, CTDSP2, CTDSPL, CTDSPL2, CTH, CTIF, CTNNA1, CTNNA3, CTNNAL1, CTNNB1, CTNNBIP1, CTNNBL1, CTNS, CTPS1, CTR9,
CTSB, CTSL, CTTN, CTTNBP2NL, CTU2, CUEDC1, CUL1, CUL2, CUL3, CUL4A, CUL5, CUTA, CUTC, CUX1, CWC15, CWC22, CWC27, CX3CL1, CXADR, CXCL1, CXCL12, CXorf38, CYB561A3, CYB561D1, CYB561D2,
CYB5B, CYB5D1, CYB5D2, CYB5R1, CYB5R3, CYC1, CYCS, CYFIP1, CYLD, CYP20A1, CYP2U1, CYP46A1, CYP51A1, CYREN, CYRIB, CYTH1, CYTH2, CYTH3, CZIB, DAAM1, DACT1, DACT3, DAD1, DAG1, DAGLA,
DANCR, DAND5, DAP3, DARS1, DAXX, DAZAP1, DAZAP2, DBF4, DBI, DBNDD2, DBNL, DBP, DBR1, DCAF10, DCAF11, DCAF12, DCAF13, DCAF17, DCAF5, DCAF6, DCAF7, DCAF8, DCAKD, DCBLD1, DCBLD2,
DCK, DCLK1, DCLK2, DCLRE1A, DCLRE1B, DCP1A, DCP1B, DCPH1, DCTN1, DCTN2, DCTN3, DCTN4, DCTN5, DCTN6, DCUN1D1, DCUN1D2, DCUN1D3, DCUN1D5, DDAH1, DDB1, DDHD1, DDHD2, DDI2, DDIAS, DDIT3,
DDIT4, DDOST, DDX1, DDX10, DDX11, DDX17, DDX19A, DDX20, DDX21, DDX23, DDX24, DDX27, DDX28, DDX31, DDX39A, DDX39B, DDX3X, DDX41, DDX42, DDX46, DDX49, DDX5, DDX50, DDX51, DDX52,
DDX54, DDX55, DDX56, DDX59, DDX6, DECR1, DECR2, DEDD, DEDD2, DEF8, DEGS1, DEK, DELE1, DENND10, DENND1A, DENND1B, DENND2A, DENND4A, DENND4B, DENND4C, DENND5A, DENND5B, DENND6A, DENND6B, DENR,
DEPDC1B, DEPDC7, DEPTOR, DERL1, DERL2, DES, DESI1, DESI2, DET1, DFFA, DFFB, DGAT1, DGAT2, DGCR2, DGCR8, DGKA, DGKD, DGKE, DGKQ, DGKZ, DGUOK, DHCR24, DHODH, DHPS, DHRS1,
DHRS3, DHRS7, DHRS7B, DHX15, DHX16, DHX29, DHX30, DHX32, DHX33, DHX36, DHX37, DHX38, DHX40, DHX57, DHX8, DHX9, DIABLO, DIAPH1, DICER1, DIDO1, DIMT1, DIP2A, DIP2B, DIP2C, DIPK1A,
DIPK2A, DIS3, DIS3L, DIS3L2, DLAT, DLD, DLEU2, DLG1, DLG5, DLL1, DLST, DLX1, DLX2, DMAC1, DMAC2L, DMAP1, DMPK, DMRT2, DMTF1, DMWD, DMXL1, DMXL2, DNA2, DNAAF1, DNAAF10,
DNAAF19, DNAAF2, DNAAF5, DNAAF9, DNAI4, DNAI7, DNAJA1, DNAJA2, DNAJA3, DNAJA4, DNAJB1, DNAJB11, DNAJB12, DNAJB14, DNAJB4, DNAJB6, DNAJB9, DNAJC1, DNAJC10, DNAJC11, DNAJC13, DNAJC14, DNAJC15, DNAJC16, DNAJC17,
DNAJC18, DNAJC19, DNAJC2, DNAJC21, DNAJC24, DNAJC25, DNAJC27, DNAJC28, DNAJC3, DNAJC30, DNAJC5, DNAJC7, DNAJC8, DNAJC9, DNALI1, DNLZ, DNM1L, DNM2, DNMBP, DNMT3A, DNMT3B, DNTTIP1, DNTTIP2, DOCK1, DOCK11,
DOCK4, DOCK5, DOCK7, DOCK8, DOCK9, DOLK, DOLPP1, DONSON, DOP1A, DOP1B, DORIP1, DOT1L, DPAGT1, DPCD, DPF2, DPF3, DPH1, DPH5, DPH6, DPH7, DPM1, DPM3, DPP7, DPP8, DPP9,
DPY19L1, DPY19L4, DPYD, DPYSL2, DPYSL3, DR1, DRAM2, DRAP1, DRC3, DRC8, DRC9, DRG1, DRG2, DROSHA, DSCR8, DSE, DSEL, DST, DSTN, DSTYK, DTD2, DTL, DTNB, DTNBP1, DTWD1,
DTWD2, DTX2, DTX3, DTX4, DTYMK, DUS2, DUS3L, DUS4L, DUSP1, DUSP10, DUSP11, DUSP12, DUSP14, DUSP16, DUSP2, DUSP22, DUSP28, DUSP3, DUSP4, DUSP5, DUSP6, DUSP7, DUSP8, DUT, DVL1,
DVL2, DVL3, DXO, DYM, DYNC1H1, DYNC1I2, DYNC1LI1, DYNC1LI2, DYNC2I1, DYNLL1, DYNLRB1, DYRK1A, DYRK1B, DYRK2, DYRK3, DZANK1, DZIP1, DZIP1L, DZIP3, E2F2, E2F3, E2F4, E2F5, E2F6, E2F7,
E2F8, E4F1, EAF1, EAF2, EAPP, EARS2, EBAG9, EBF1, EBF3, EBP, EBPL, ECD, ECE1, ECE2, ECHDC1, ECHDC3, ECHS1, ECI1, ECPAS, ECSIT, ECT2, EDC3, EDC4, EDEM1, EDEM2,
EDEM3, EDF1, EDIL3, EDRF1, EEA1, EED, EEF1A1, EEF1AKMT2, EEF1AKMT3, EEF1B2, EEF1D, EEF1E1, EEF1G, EEF2K, EEF2KMT, EEFSEC, EEIG2, EFCAB11, EFCAB14, EFCAB7, EFEMP2, EFHD2, EFNA4, EFNA5, EFNB1,
EFNB2, EFR3A, EFTUD2, EGFR, EGLN1, EGLN3, EGR2, EGR3, EHBP1, EHBP1L1, EHD1, EHD2, EHD4, EHMT1, EHMT2, EI24, EID1, EID2, EID2B, EIF1, EIF1AD, EIF1AX, EIF1B, EIF2A, EIF2AK1,
EIF2AK3, EIF2AK4, EIF2B1, EIF2B2, EIF2B3, EIF2B4, EIF2B5, EIF2S1, EIF2S2, EIF2S3, EIF3A, EIF3B, EIF3C, EIF3D, EIF3E, EIF3F, EIF3G, EIF3H, EIF3I, EIF3J, EIF3K, EIF3L, EIF3M, EIF4A1, EIF4A2,
EIF4A3, EIF4B, EIF4E, EIF4E2, EIF4E3, EIF4EBP1, EIF4EBP2, EIF4ENIF1, EIF4G1, EIF4G2, EIF4G3, EIF4H, EIF5, EIF5A, EIF5B, EIF6, EIPR1, ELAC1, ELAC2, ELAVL1, ELF1, ELK1, ELK3, ELK4, ELL,
ELL2, ELMO2, ELMOD2, ELMOD3, ELOA, ELOB, ELOC, ELOVL1, ELOVL4, ELOVL5, ELOVL6, ELP1, ELP2, ELP4, ELP5, ELP6, EMB, EMC1, EMC10, EMC2, EMC4, EMC6, EMC7, EMC8, EMC9,
EMD, EME1, EME2, EMG1, EML3, EML4, EML5, EMP2, EMP3, EMSY, EN1, ENAH, ENC1, ENDOV, ENGASE, ENKUR, ENO1, ENOPH1, ENOX1, ENPP1, ENTPD5, ENTPD6, ENTPD7, ENTR1, ENY2,
EP300, EP400, EPB41, EPB41L2, EPB41L3, EPB41L5, EPC1, EPC2, EPDR1, EPG5, EPHA2, EPHB2, EPHB3, EPHB4, EPHB6, EPM2A, EPM2AIP1, EPN1, EPN2, EPRS1, EPS15, EPS15L1, EPS8, ERAL1, ERAP1,
ERBB2, ERBB3, ERBIN, ERC1, ERCC2, ERCC4, ERCC5, ERCC6L2, ERCC8, ERFE, ERG28, ERGIC1, ERGIC2, ERH, ERI1, ERI2, ERI3, ERICH1, ERLEC1, ERLIN1, ERLIN2, ERMP1, ERN1, ERO1A, ERP29,
ERP44, ERRFI1, ESCO1, ESCO2, ESD, ESF1, ESS2, ESYT1, ESYT2, ETAA1, ETF1, ETFA, ETFDH, ETFRF1, ETNK1, ETS1, ETS2, ETV3, ETV6, EVA1B, EVA1C, EVI5L, EVL, EWSR1, EXD2,
EXO1, EXO5, EXOC2, EXOC3, EXOC4, EXOC5, EXOC6B, EXOC7, EXOC8, EXOG, EXOSC1, EXOSC10, EXOSC3, EXOSC4, EXOSC6, EXOSC7, EXOSC8, EXOSC9, EXT1, EXT2, EXTL2, EXTL3, EYA1, EYA3, EYA4,
EZH1, EZH2, EZR, F8A1, FAAP20, FABP5, FADD, FADS1, FADS2, FADS3, FAF1, FAF2, FAHD1, FAIM, FAM107B, FAM110A, FAM110B, FAM114A1, FAM114A2, FAM117A, FAM117B, FAM120A, FAM120AOS, FAM131B, FAM133B,
FAM135A, FAM13B, FAM13C, FAM149B1, FAM161B, FAM162A, FAM168A, FAM168B, FAM171A1, FAM171A2, FAM171B, FAM174A, FAM185A, FAM193A, FAM193B, FAM204A, FAM20B, FAM20C, FAM216A, FAM219B, FAM220A, FAM221B, FAM222B, FAM228B, FAM229B,
FAM234A, FAM234B, FAM32A, FAM3C, FAM43A, FAM50A, FAM53A, FAM53B, FAM53C, FAM76A, FAM76B, FAM89B, FAM8A1, FAM91A1, FANCB, FANCE, FANCF, FANCI, FANCM, FANK1, FAR1, FARP1, FARP2, FARS2, FARSA,
FARSB, FASTK, FASTKD1, FASTKD3, FASTKD4, FASTKD5, FAT4, FAU, FAXC, FBH1, FBL, FBLN5, FBN1, FBRSL1, FBXL12, FBXL13, FBXL14, FBXL15, FBXL17, FBXL18, FBXL19, FBXL2, FBXL20, FBXL3, FBXL4,
FBXL5, FBXL7, FBXL9P, FBXO10, FBXO11, FBXO17, FBXO21, FBXO22, FBXO25, FBXO28, FBXO3, FBXO30, FBXO31, FBXO32, FBXO33, FBXO34, FBXO36, FBXO38, FBXO4, FBXO42, FBXO45, FBXO48, FBXO6, FBXO8, FBXO9,
FBXW11, FBXW2, FBXW4, FBXW7, FBXW8, FBXW9, FCF1, FCHO2, FCHSD2, FDX1, FDX2, FDXACB1, FDXR, FECH, FEM1A, FEM1B, FEM1C, FEN1, FERMT2, FERRY3, FEZ2, FGD1, FGD6, FGF11, FGF2,
FGF5, FGF9, FGFBP3, FGFR1, FGFR1OP2, FGFR3, FGFRL1, FHIP1B, FHIP2A, FHIP2B, FHL2, FIBIN, FIBP, FICD, FIG4, FIGNL1, FIP1L1, FIRRM, FITM2, FIZ1, FKBP15, FKBP1A, FKBP2, FKBP3, FKBP4,
FKBP5, FKBP8, FKBP9, FKRP, FKTN, FLCN, FLNA, FLNB, FLNC, FLOT2, FLVCR1, FLYWCH1, FMC1, FMNL1, FMNL2, FMNL3, FMR1, FN1, FN3KRP, FNBP1, FNBP1L, FNBP4, FNDC3A, FNDC3B, FNIP1,
FNIP2, FNTA, FOCAD, FOSL2, FOXA3, FOXC1, FOXC2, FOXD2, FOXF2, FOXH1, FOXJ2, FOXJ3, FOXK1, FOXK2, FOXM1, FOXN2, FOXO1, FOXO3, FOXP4, FOXQ1, FOXRED1, FPGS, FRA10AC1, FRAT2, FRG1,
FRMD6, FRMD8, FRMPD1, FRS2, FRS3, FRYL, FSAF1, FSCN1, FSD1L, FST, FSTL1, FTL, FTO, FTSJ3, FUBP1, FUBP3, FUCA1, FUS, FUT8, FXN, FXR1, FXR2, FYN, FYTTD1, FZD1,
FZD2, FZD3, FZD4, FZD6, FZD7, FZD9, G0S2, G2E3, G3BP1, G3BP2, GAA, GAB1, GAB2, GABARAP, GABARAPL1, GABARAPL2, GABPA, GABPB1, GABPB2, GADD45A, GADD45B, GADD45G, GADD45GIP1, GAK, GALC,
GALE, GALK2, GALNS, GALNT1, GALNT10, GALNT11, GALNT2, GALNT4, GALNT7, GAN, GANAB, GANC, GAPDH, GAPVD1, GAR1, GAREM1, GARIN5A, GARS1, GAS1, GAS2L1, GAS5, GATA3, GATA4, GATAD1, GATAD2A,
GATB, GATC, GATD1, GBA2, GBE1, GCC2, GCFC2, GCH1, GCHFR, GCLC, GCLM, GCN1, GCNT4, GCSH, GDAP2, GDE1, GDF11, GDI2, GDNF, GDPD5, GEM, GEMIN2, GEMIN5, GEMIN7, GEN1,
GET1, GET3, GET4, GFER, GFM1, GFM2, GFOD1, GFOD2, GFPT1, GGA2, GGA3, GGCX, GGH, GGNBP2, GGPS1, GGTA1P, GHITM, GHR, GID4, GIGYF2, GIN1, GINM1, GINS1, GINS4, GIPC1,
GIT1, GIT2, GJC1, GK5, GKAP1, GLB1, GLB1L, GLCCI1, GLG1, GLI3, GLIPR2, GLIS2, GLMN, GLO1, GLOD4, GLRB, GLRX2, GLRX3, GLRX5, GLS, GLS2, GLT8D1, GLUD1, GLUL, GLYR1,
GMCL1, GMDS, GMEB2, GMFB, GMFG, GMNN, GMPPB, GMPR2, GMPS, GNA11, GNA12, GNA13, GNAI1, GNAI2, GNAI3, GNAO1, GNAQ, GNAS-AS1, GNB1, GNB1L, GNB2, GNB4, GNG10, GNG12, GNG5,
GNL1, GNL2, GNL3, GNPAT, GNPNAT1, GNPTAB, GNPTG, GNS, GOLGA1, GOLGA2, GOLGA3, GOLGA4, GOLGA5, GOLM1, GOLM2, GOLPH3, GOLT1B, GON7, GOPC, GORASP2, GOSR1, GOSR2, GOT1, GOT2, GPALPP1,
GPAM, GPANK1, GPAT3, GPAT4, GPATCH1, GPATCH11, GPATCH2, GPATCH2L, GPATCH3, GPATCH8, GPBP1, GPBP1L1, GPC1, GPC6, GPCPD1, GPD1L, GPD2, GPHN, GPN2, GPN3, GPR107, GPR108, GPR137C, GPR146, GPR157,
GPR180, GPR19, GPR85, GPRC5B, GPRC5C, GPS1, GPS2, GPSM2, GPT2, GPX1, GPX4, GRAMD1A, GRAMD1B, GRB2, GREM1, GRIK5, GRIN2D, GRK2, GRK4, GRK5, GRK6, GRPEL1, GRPEL2, GRSF1, GRWD1,
GSAP, GSE1, GSK3A, GSK3B, GSKIP, GSPT1, GSR, GSS, GSTCD, GSTO1, GSTZ1, GTF2A1, GTF2A2, GTF2B, GTF2E1, GTF2E2, GTF2F1, GTF2F2, GTF2H1, GTF2H2, GTF2H3, GTF2H5, GTF2I, GTF2IRD1, GTF2IRD2
